negative regulation of D-glucose transmembrane transport
Homo sapiens, Gene Ontology annotations

Any process that decreases the frequency, rate or extent of glucose transport across a membrane. Glucose transport is the directed movement of the hexose monosaccharide glucose into, out of or within a cell, or between cells, by means of some agent such as a transporter or pore.

Identifier: GO:0010829
Synonyms: negative regulation of glucose transmembrane transport
Parent terms: is a regulation of D-glucose transmembrane transport; is a negative regulation of transmembrane transport
Regulates: negatively regulates D-glucose transmembrane transport
Child terms with annotated genes: negative regulation of D-glucose import across plasma membrane (15)
Aspect: biological process
Evidence codes: IDA direct assay; IEA electronic annotation; ISS sequence or structural similarity

Genes annotated directly (5):
- CTNND1 (catenin delta 1): involved in, IDA PMID:21998202
- DDI2 (DDI proteasomal shuttling factor 2): involved in, IDA PMID:8836035
- IL1B (interleukin 1 beta): involved in, IEA; ISS PMID:16865359
- INPP5K (inositol polyphosphate-5-phosphatase K): involved in, IDA PMID:12556481
- PRKCB (protein kinase C beta): involved in, ISS; IEA

Further genes annotated to more specific terms (15):
TNF SIRT6 MIR103A1 SELENOS PEA15 ENPP1 CARTPT GRB10 CERS1 APPL2 MIR143 PID1 MIR107 GSK3A LEP
